Gene list: ZBTB33 (part 1 of 3)
Species: Homo sapiens
Database: Harmonizome dataset ENCODE Transcription Factor Targets
Description: zinc finger and BTB domain containing 33. This gene encodes a transcriptional regulator with bimodal DNA-binding specificity, which binds to methylated CGCG and also to the non-methylated consensus KAISO-binding site TCCTGCNA. The protein contains an N-terminal POZ/BTB domain and 3 C-terminal zinc finger motifs. It recruits the N-CoR repressor complex to promote histone deacetylation and the formation of repressive chromatin structures in target gene promoters. It may contribute to the repression of target genes of the Wnt signaling pathway, and may also activate transcription of a subset of target genes by the recruitment of catenin delta-2 (CTNND2). Its interaction with catenin delta-1 (CTNND1) inhibits binding to both methylated and non-methylated DNA. It also interacts directly with the nuclear import receptor Importin-α2 (also known as karyopherin alpha2 or RAG cohort 1), which may mediate nuclear import of this protein. Alternatively spliced transcript variants encoding the same protein have been identified.[provided by RefSeq, May 2010] (NCBI Entrez Gene Database, 10009)
Link: http://www.ncbi.nlm.nih.gov/gene/10009
Set type: transcription factor
Association: target gene-transcription factor associations by binding of transcription factor near transcription start site of gene
Measurement: transcription factor DNA-binding by ChIP-seq

Genes (6573):
AAAS, AAGAB, AAMDC, AAMP, AAR2, AARS2, AASDH, AATF, ABCA11P, ABCA15P, ABCA17P, ABCA3, ABCA5, ABCA7, ABCB10, ABCB6, ABCB8, ABCC10, ABCC2, ABCC3, ABCC5, ABCC6, ABCC6P1, ABCC6P2, ABCD1,
ABCE1, ABCF2, ABHD10, ABHD11, ABHD13, ABHD18, ABHD2, ABHD5, ABI1, ABI2, ABRAXAS2, ABT1, ACAD10, ACAD11, ACADM, ACADSB, ACADVL, ACAP2, ACAP3, ACBD4, ACBD5, ACBD6, ACCS, ACD, ACIN1,
ACO2, ACOT8, ACOX1, ACP1, ACP2, ACSF3, ACSM2A, ACSM2B, ACTA2, ACTB, ACTG1, ACTL10, ACTMAP, ACTN3, ACTN4, ACTR1A, ACTR2, ACTR3, ACTR6, ACTRT3, ACVR2A, ACY3, ACYP2, ADAD2, ADAM8,
ADAM9, ADAMTS10, ADAMTSL5, ADARB1, ADAT1, ADAT2, ADAT3, ADCK5, ADCY6, ADGRF3, ADGRG5, ADGRL1, ADI1, ADIPOR1, ADIRF, ADISSP, ADK, ADM, ADNP, ADNP2, ADO, ADORA2B, ADPGK, ADPRH, ADPRM,
ADPRS, ADRM1, ADSL, ADSS1, ADSS2, AEBP2, AFAP1-AS1, AFF4, AFG2A, AFG2B, AFG3L1P, AGA, AGAP11, AGAP3, AGAP4, AGAP9, AGBL3, AGBL5, AGFG1, AGFG2, AGGF1, AGK, AGL, AGO3, AHCTF1,
AHCYL1, AHCYL2, AHNAK, AHSA1, AHSA2P, AIDA, AIFM1, AIFM2, AIP, AIRIM, AJUBA, AK2, AK4, AKAP1, AKAP10, AKAP11, AKAP13, AKAP8, AKAP8L, AKR1B1, AKR1B10, AKR1C1, AKR7A2, AKT1S1, AKT2,
AKTIP, ALCAM, ALDH16A1, ALDH1A1, ALDH3A1, ALDH3A2, ALDH3B1, ALDH3B2, ALDH7A1, ALDOA, ALG10, ALG10B, ALG14, ALG2, ALG5, ALG6, ALG8, ALG9, ALKBH1, ALKBH2, ALKBH3, ALKBH4, ALKBH5, ALKBH6, ALOXE3,
ALS2, ALYREF, AMD1, AMDHD2, AMH, AMIGO2, AMIGO3, AMMECR1L, AMN1, AMOTL1, AMOTL2, AMY2A, AMZ2, AMZ2P1, ANAPC1, ANAPC10, ANAPC11, ANAPC13, ANAPC2, ANAPC4, ANAPC5, ANG, ANGPTL4, ANKAR, ANKFY1,
ANKHD1, ANKHD1-EIF4EBP3, ANKIB1, ANKRA2, ANKRD1, ANKRD13A, ANKRD13B, ANKRD13C, ANKRD13C-DT, ANKRD16, ANKRD17, ANKRD18A, ANKRD18B, ANKRD18DP, ANKRD20A1, ANKRD20A2P, ANKRD20A3P, ANKRD20A4P, ANKRD24, ANKRD26, ANKRD30BL, ANKRD36, ANKRD36B, ANKRD37, ANKRD40,
ANKRD46, ANKRD49, ANKRD50, ANKRD54, ANKRD6, ANKS1A, ANKZF1, ANLN, ANP32A, ANP32E, ANTKMT, ANXA11, ANXA2, ANXA2P2, ANXA2R, ANXA4, ANXA5, ANXA7, ANXA8L1, AP1G1, AP1M1, AP1S1, AP2A2, AP2M1, AP2S1,
AP3B1, AP3M1, AP3M2, AP3S1, AP3S2, AP4B1, AP4E1, AP4M1, AP5M1, AP5S1, AP5Z1, APBB2, APBB3, APEX1, APH1A, API5, APLF, APOB, APOBEC3D, APOBEC3F, APOBEC3G, APOE, APOLD1, APOM, APOO,
APOOL, APPBP2, APPL1, APRT, APTX, AQP7, AQP7P1, AQP7P3, AQR, ARB2A, AREL1, ARF3, ARF4, ARF6, ARFGAP1, ARFGAP2, ARFGEF1, ARFGEF2, ARFIP2, ARFRP1, ARHGAP1, ARHGAP11A, ARHGAP11B, ARHGAP22, ARHGAP27,
ARHGAP29, ARHGAP4, ARHGAP5, ARHGAP5-AS1, ARHGDIA, ARHGEF1, ARHGEF10, ARHGEF12, ARHGEF17, ARHGEF35, ARHGEF39, ARHGEF5, ARID1A, ARID1B, ARID2, ARID4B, ARIH1, ARIH2, ARIH2OS, ARK2N, ARL1, ARL14EP, ARL15, ARL16, ARL3,
ARL4A, ARL5A, ARL5B, ARL6, ARL6IP1, ARL6IP4, ARL6IP6, ARL8B, ARMC1, ARMC5, ARMC6, ARMH3, ARNT2, ARPC1A, ARPC1B, ARPC2, ARPC3, ARPC4, ARPC4-TTLL3, ARPC5L, ARRB1, ARRDC1-AS1, ARRDC3, ARSK, ARV1,
ASAP1, ASB1, ASB16-AS1, ASB3, ASB6, ASB7, ASB9, ASF1A, ASF1B, ASH1L, ASH2L, ASMT, ASNSD1, ASPH, ASPHD1, ASPSCR1, ASXL1, ASXL2, ATAD1, ATAD2, ATAD2B, ATAD3A, ATAD5, ATE1, ATF1,
ATF2, ATF4, ATF5, ATF6, ATF6B, ATF7, ATG101, ATG12, ATG14, ATG16L1, ATG16L2, ATG3, ATG4A, ATG4B, ATG4C, ATG5, ATG9A, ATIC, ATL2, ATL3, ATM, ATMIN, ATP12A, ATP1A1-AS1, ATP5F1B,
ATP5F1C, ATP5MC1, ATP5MC2, ATP5MC3, ATP5ME, ATP5MF, ATP5MF-PTCD1, ATP5MG, ATP5MJ, ATP5PB, ATP5PD, ATP5PF, ATP6V0A2, ATP6V0D1, ATP6V1A, ATP6V1C1, ATP6V1D, ATP6V1G1, ATP6V1G2, ATP6V1H, ATP7A, ATP9B, ATPAF1, ATPAF2, ATPSCKMT,
ATR, ATRAID, ATRIP, ATRN, ATXN1L, ATXN2, ATXN2L, ATXN3, AUNIP, AUP1, AURKA, AURKAIP1, AVL9, AVPI1, AVPR2, AXDND1, AZIN1, B2M, B3GALNT2, B3GALT4, B3GALT6, B3GAT3, B3GNT1, B3GNT9, B4GALT3,
B4GALT5, B4GALT7, B9D1, B9D2, BAAT, BABAM2, BACC1, BAD, BAG3, BAG4, BAG5, BAIAP2, BAK1, BANF1, BANP, BAX, BAZ1B, BAZ2A, BBIP1, BBS10, BBS4, BBS5, BBX, BCAM, BCAP29,
BCAP31, BCAS3, BCAS4, BCAT2, BCDIN3D, BCHE, BCKDHA, BCKDK, BCL2L11, BCL3, BCL6, BCL7C, BCL9L, BCLAF1, BCRP3, BCS1L, BDNF-AS, BECN1, BFAR, BHLHE40, BICDL3P, BIRC5, BIRC6, BKGD, BLMH,
BLOC1S1, BLOC1S1-RDH5, BLOC1S6, BLTP3B, BLVRB, BMF, BMP8A, BMP8B, BMPR1A, BMS1, BMS1P1, BMS1P4, BNIP1, BNIP2, BOD1, BOD1L1, BOLA1, BOLA2, BOLA2B, BOLA3, BOLA3-DT, BORCS5, BORCS7, BORCS7-ASMT, BORCS8,
BORCS8-MEF2B, BPGM, BPNT2, BPTF, BRAP, BRD7, BRD8, BRF2, BRI3BP, BRICD5, BRIX1, BRK1, BRME1, BROX, BRPF1, BRSK2, BSDC1, BSG, BSN, BSN-DT, BST2, BTAF1, BTBD1, BTBD10, BTBD19,
BTBD9, BTD, BTF3, BTG1, BTG2, BTN2A2, BTN2A3P, BTN3A2, BUB1, BUB1B, BUB3, BUD13, BUD31, BZW1, C10orf88, C10orf95, C11ORF48, C11orf58, C11orf68, C12orf43, C12orf57, C12orf60, C14orf119, C14orf39, C15orf40,
C15orf61, C16orf46, C17orf75, C18ORF21, C18orf32, C19orf12, C19orf33, C19orf44, C19orf47, C19orf48P, C19orf53, C19orf73, C1D, C1orf115, C1orf159, C1orf174, C1orf35, C1orf74, C1QBP, C1RL, C1RL-AS1, C20orf96, C21orf58, C2CD2, C2CD3,
C2CD5, C2orf15, C2orf42, C2orf76, C2orf78, C3orf18, C3orf38, C3orf62, C4orf33, C4orf46, C5orf24, C6orf120, C6orf52, C6orf89, C7orf25, C8G, C8orf33, C8orf44, C8orf44-SGK3, C8orf58, C8orf82, C9orf40, C9orf43, C9orf72, C9orf78,
CA13, CA5BP1, CAAP1, CAB39, CAB39L, CACNG6, CACUL1, CACYBP, CAD, CALM1, CALM2, CALM3, CALR, CALR3, CAMK2D, CAMK2G, CAMKMT, CAMLG, CAMSAP2, CAMTA2, CAND1, CANT1, CANX, CAPN1, CAPN10,
CAPN15, CAPN2, CAPN7, CAPNS1, CAPRIN1, CAPRIN2, CAPZA2, CARD19, CARF, CARM1, CARMIL1, CARMIL3, CARS1, CASC3, CASKIN2, CASP7, CASP9, CASTOR2, CASZ1, CATSPER2, CATSPER2P1, CATSPERD, CATSPERE, CATSPERG, CAV1,
CAVIN1, CBLL1, CBR4, CBX1, CBX3, CBX4, CBX5, CBX8, CBY1, CC2D1A, CCAR2, CCDC107, CCDC117, CCDC121, CCDC122, CCDC126, CCDC137, CCDC142, CCDC144A, CCDC144BP, CCDC144CP, CCDC148, CCDC150, CCDC157, CCDC159,
CCDC163, CCDC171, CCDC174, CCDC18, CCDC180, CCDC191, CCDC24, CCDC25, CCDC28A, CCDC34, CCDC43, CCDC47, CCDC50, CCDC57, CCDC59, CCDC6, CCDC61, CCDC77, CCDC80, CCDC83, CCDC85B, CCDC86, CCDC88A, CCDC9, CCDC90B,
CCDC97, CCL3, CCL4, CCL4L1, CCL4L2, CCL5, CCM2, CCN1, CCN2, CCNB1, CCNC, CCND1, CCNG1, CCNG2, CCNH, CCNJ, CCNL1, CCNL2, CCNT1, CCNT2, CCP110, CCR10, CCR7, CCT3, CCT4,
CCT5, CCT6A, CCT6B, CCT7, CCT8, CCZ1, CCZ1B, CD109, CD151, CD164, CD2AP, CD2BP2, CD320, CD34, CD5, CD55, CD68, CD74, CD99L2, CDC123, CDC16, CDC20, CDC25A, CDC25B, CDC26,
CDC27, CDC37L1, CDC40, CDC42, CDC42BPB, CDC42EP2, CDC42EP4, CDC42SE1, CDC42SE2, CDC5L, CDC6, CDC7, CDC73, CDCA3, CDCA5, CDCA8, CDCP1, CDIN1, CDIP1, CDIPT, CDK11A, CDK11B, CDK12, CDK13, CDK19,
CDK4, CDK5, CDK5RAP1, CDK5RAP2, CDK7, CDKAL1, CDKL3, CDKN1C, CDKN2AIP, CDKN2C, CDKN2D, CDNF, CDRT15P3, CDS1, CDT1, CEBPA, CEBPB, CEBPZ, CECR7, CELF1, CELSR3, CEMP1, CENPA, CENPB, CENPBD1P,
CENPC, CENPH, CENPK, CENPL, CENPN, CENPO, CENPP, CENPS, CENPS-CORT, CENPT, CENPU, CENPV, CEP120, CEP152, CEP170, CEP290, CEP295, CEP350, CEP43, CEP44, CEP55, CEP57, CEP63, CEP70, CEP72,
CEP76, CEP85L, CEP89, CEP95, CERS6, CERT1, CES2, CETN2, CETN3, CFAP20, CFAP20DC, CFAP298, CFAP418, CFAP43, CFAP46, CFAP52, CFAP53, CFAP61, CFAP65, CFAP68, CFAP69, CFAP70, CFAP97D1, CFDP1, CFL1,
CFL1P1, CGB1, CGB2, CGB3, CGB5, CGB7, CGB8, CGGBP1, CGRRF1, CHAC2, CHAF1A, CHAMP1, CHCHD2, CHCHD4, CHCHD5, CHCHD6, CHCT1, CHD1L, CHD2, CHD8, CHEK1, CHEK2P2, CHERP, CHFR, CHIC2,
CHM, CHMP1A, CHMP1B, CHMP2A, CHMP4A, CHMP6, CHP1, CHPF, CHPF2, CHRAC1, CHRFAM7A, CHST12, CHST15, CHST2, CHST6, CHST7, CHSY1, CHUK, CHURC1, CHURC1-FNTB, CIAO1, CIAO2A, CIAO2B, CIAO3, CIAPIN1,
CIB2, CIC, CIDECP1, CIMAP1A, CIMAP1B, CIMAP1D, CIP2A, CIPC, CIRBP, CIRBP-AS1, CISD1, CISD2, CISD3, CIT, CITED2, CKAP5, CKB, CKLF, CKLF-CMTM1, CKS1B, CKS2, CLASP1, CLASRP, CLCF1, CLCN2,
CLCN3, CLCN6, CLCN7, CLDN4, CLDN7, CLDND2, CLEC11A, CLEC16A, CLEC17A, CLHC1, CLIC3, CLK1, CLK2, CLNS1A, CLP1, CLPB, CLPP, CLPTM1, CLPTM1L, CLPX, CLTB, CLTC, CLU, CLUH, CMC2,
CMPK1, CMSS1, CMTR2, CNEP1R1, CNKSR3, CNNM2, CNNM3, CNOT11, CNOT12, CNOT2, CNOT4, CNOT6, CNOT7, CNOT8, CNOT9, CNP, CNPPD1, CNPY2, CNST, CNTD1, CNTROB, COA1, COA3, COA5, COA6,
COA8, COASY, COG1, COG2, COG3, COG4, COG7, COG8, COIL, COL12A1, COL1A1, COL6A4P1, COL6A4P2, COL7A1, COMMD1, COMMD10, COMMD2, COMMD4, COMMD5, COMMD9, COP1, COPA, COPB1, COPB2, COPE,
COPS2, COPS3, COPS4, COPS5, COPS6, COPS7A, COPS7B, COPS8, COPS9, COQ10A, COQ2, COQ3, COQ4, COQ5, COQ6, COQ8A, COQ8B, COQ9, COTL1, COX10, COX11, COX15, COX16, COX18, COX20,
COX4I1, COX5A, COX6C, COX7A2, COX7A2L, COX7B, COX7C, COX8A, COXFA4, COXFA4L2, CPA4, CPD, CPEB3, CPNE1, CPNE8, CPOX, CPPED1, CPS1, CPSF1, CPSF2, CPSF3, CPSF4, CPSF7, CRABP2, CRACR2A,
CRADD, CRAT, CRBN, CRCP, CREB1, CREB3, CREBL2, CREBRF, CREBZF, CREM, CRIPAK, CRK, CRLF3, CRLS1, CRPPA, CRTC2, CRYZ, CRYZL1, CSAD, CSAG1, CSDE1, CSE1L, CSF2RA, CSKMT, CSNK1A1,
CSNK1G1, CSNK1G2, CSPP1, CSRNP1, CSRNP2, CSRP3, CSTF1, CSTF2T, CSTF3, CT45A1, CT45A2, CT45A3, CT45A5, CT45A6, CT62, CTAGE15, CTAGE4, CTAGE6, CTAGE9, CTDNEP1, CTDP1, CTDSP1, CTDSPL2, CTHRC1, CTNNA1,
CTNNB1, CTNNBL1, CTNS, CTR9, CTSA, CTSB, CTSF, CTU1, CTU2, CUEDC1, CUEDC2, CUL2, CUL3, CUL4A, CUL5, CUL7, CUL9, CUTC, CWC15, CWC25, CWC27, CWF19L1, CWF19L2, CXorf58, CXXC1,
CYB561D1, CYB5B, CYB5D1, CYB5D2, CYB5R4, CYBC1, CYC1, CYCS, CYP20A1, CYP24A1, CYP4F11, CYP4F24P, CYP4F30P, CYP51A1, CYREN, CYRIB, CYTH2, CYTOR, CZIB, DAGLB, DALRD3, DAP3, DAPK3, DARS1, DARS2,
DAZAP1, DAZAP2, DBF4, DBF4B, DBI, DBIL5P, DBNL, DBR1, DCAF1, DCAF10, DCAF11, DCAF12, DCAF13, DCAF16, DCAF17, DCAF4, DCAF4L2, DCAF6, DCAF7, DCAF8, DCAKD, DCDC1, DCHS2, DCK, DCLRE1A,
DCLRE1B, DCP1A, DCPH1, DCTN1, DCTN2, DCTN4, DCTN5, DCTN6, DCTPP1, DCUN1D1, DCUN1D2, DCXR, DDAH2, DDB1, DDHD2, DDIT3, DDIT4, DDRGK1, DDX1, DDX11, DDX11L1, DDX11L10, DDX11L2, DDX11L9, DDX12P,
DDX18, DDX19A, DDX20, DDX21, DDX23, DDX27, DDX28, DDX39B, DDX3X, DDX3Y, DDX41, DDX42, DDX46, DDX49, DDX5, DDX50, DDX51, DDX54, DDX55, DDX56, DDX59, DDX6, DEAF1, DECR2, DEDD,
DEDD2, DEF8, DELE1, DENND1A, DENND3, DENND4A, DENND4B, DENND6A, DENR, DEPDC5, DERL2, DESI2, DET1, DFFA, DGAT1, DGCR8, DGKQ, DGUOK, DHCR24, DHDDS, DHFR2, DHPS, DHRS13, DHRS2, DHRS3,
DHRS4L2, DHRS7, DHX29, DHX33, DHX34, DHX35, DHX37, DHX38, DHX40, DHX8, DHX9, DIABLO, DIAPH1, DIDO1, DIMT1, DIP2C-AS1, DIPK2A, DIS3, DIS3L2, DISP1, DKFZP434J0226, DKK1, DLG4, DLST, DLX1,
DLX4, DMAC1, DMAC2, DMAP1, DMTF1, DMXL1, DNA2, DNAAF10, DNAAF11, DNAAF19, DNAAF2, DNAAF4-CCPG1, DNAAF5, DNAH14, DNAI7, DNAJA1, DNAJA3, DNAJB11, DNAJB12, DNAJB14, DNAJB2, DNAJB3P, DNAJB4, DNAJB9, DNAJC11,
DNAJC14, DNAJC15, DNAJC16, DNAJC17, DNAJC2, DNAJC22, DNAJC24, DNAJC25, DNAJC25-GNG10, DNAJC27, DNAJC27-AS1, DNAJC7, DNAJC9, DNAJC9-AS1, DNALI1, DNASE1L2, DNLZ, DNM1L, DNM1P41, DNM1P46, DNM2, DNMT1, DNPH1, DNTTIP2, DOHH,
DOK1, DORIP1, DPAGT1, DPEP3, DPH1, DPH3, DPH6, DPH7, DPM1, DPM2, DPP3, DPP8, DPP9, DPY19L2P2, DPY19L3, DPY19L4, DPY30, DR1, DRAM1, DRAP1, DRC2, DRC3, DRC4, DRC8, DRG1,
DRG2, DSE, DSP, DSTN, DSTYK, DTL, DTWD1, DTX2, DTYMK, DUS1L, DUS2, DUS3L, DUSP1, DUSP14, DUSP19, DUSP2, DUSP22, DUSP28, DUSP3, DUSP4, DUSP5, DUSP5P1, DUSP6, DUX4, DUX4L2,
DUX4L3, DUX4L4, DUX4L5, DUX4L6, DUX4L7, DUX4L8, DVL2, DXO, DYNC1I2, DYNC2I1, DYNC2I2, DYNLL1, DYNLRB1, DYNLRB2, DYNLT2, DYNLT2B, DYNLT4, DYRK1B, DZANK1, DZIP3, E2F3, E2F6, E4F1, EAPP, EBAG9,
EBF2, ECD, ECH1, ECHDC1, ECHS1, ECI1, ECSIT, EDC4, EDEM2, EDEM3, EDN1, EDRF1, EED, EEF1A1, EEF1AKMT2, EEF1AKMT3, EEF1B2, EEF1E1, EEF1E1-BLOC1S5, EEF1G, EEF2K, EEF2KMT, EEFSEC, EFCAB10, EFCAB11,
EFCAB13, EFCAB7, EFEMP2, EFHC1, EFL1, EFNA1, EFR3A, EFTUD2, EGLN2, EGR1, EHBP1L1, EHD1, EHD2, EHMT1, EI24, EID2, EID2B, EIF1, EIF1AD, EIF1B, EIF2A, EIF2AK2, EIF2AK3, EIF2B1, EIF2B2,
EIF2B3, EIF2B4, EIF2B5, EIF2D, EIF2S1, EIF2S2, EIF2S3, EIF3A, EIF3C, EIF3CL, EIF3D, EIF3E, EIF3F, EIF3G, EIF3H, EIF3K, EIF3L, EIF3M, EIF4A1, EIF4A2, EIF4A3, EIF4B, EIF4E, EIF4E2, EIF4EBP2,
EIF4ENIF1, EIF4G2, EIF4G3, EIF4H, EIF5, EIF5A, EIF5AL1, EIF5B, EIPR1, ELAC1, ELAC2, ELANE, ELAVL1, ELAVL3, ELF3, ELK4, ELMOD3, ELOA3BP, ELOA3P, ELOC, ELP3, ELP5, ELP6, EMC1, EMC10,
EMC3, EMC4, EMC6, EMC7, EMC8, EMC9, EMD, EME1, EME2, EMG1, EML3, EML6, EMP1, EMSY, ENC1, ENDOV, ENKUR, ENO1, ENO1-AS1, ENO3, ENO4, ENOPH1, ENOSF1, ENOX2, ENSA,
ENTPD6, ENY2, EOLA2, EP400, EP400P1, EPB41L2, EPB41L4A-AS1, EPB41L5, EPB42, EPC1, EPC2, EPCIP-AS1, EPG5, EPHB1, EPM2AIP1, EPN1, EPN3, EPOP, EPRS1, EPS8, ERBB3, ERC1, ERCC1, ERCC4, ERCC5,
ERCC6L2, ERCC6L2-AS1, EREG, ERF, ERGIC2, ERH, ERI2, ERICH6, ERLEC1, ERLIN1, ERLIN2, ERMARD, ERP29, ERP44, ERRFI1, ERV3-1, ESCO1, ESCO2, ESD, ESF1, ESR2, ESRP1, ESRP2, ESS2, ESYT1,
ESYT2, ETF1, ETFA, ETFB, ETFDH, ETFRF1, ETV5, EVA1C, EVI5L, EWSR1, EXD1, EXD3, EXO1, EXO5, EXOC5, EXOC7, EXOC8, EXOG, EXOSC10, EXOSC2, EXOSC3, EXOSC4, EXOSC5, EXOSC6, EXOSC8,
EXT1, EZH2, EZR, F2RL1, F3, F8A1, F8A2, F8A3, FAABTP, FAAH, FAAP100, FAAP24, FABP5P3, FADD, FADS1, FADS2, FAF1, FAF2, FAH, FAHD1, FAHD2B, FAM106A, FAM106C, FAM111A, FAM114A2,
FAM117B, FAM120A, FAM120AOS, FAM133B, FAM135A, FAM138A, FAM138B, FAM138C, FAM138D, FAM138E, FAM138F, FAM149B1, FAM153CP, FAM161A, FAM161B, FAM162A, FAM167A, FAM168A, FAM168B, FAM174C, FAM182B, FAM184A, FAM185A, FAM197Y2, FAM201A,
FAM216A, FAM219B, FAM220A, FAM222A, FAM222B, FAM223A, FAM223B, FAM225A, FAM225B, FAM227B, FAM24B, FAM24B-CUZD1, FAM27B, FAM27C, FAM3C, FAM43A, FAM50B, FAM53C, FAM66A, FAM66B, FAM66C, FAM66D, FAM66E, FAM76A, FAM76B,
FAM86B1, FAM86B2, FAM86C1P, FAM86C2P, FAM86DP, FAM86EP, FAM86FP, FAM86HP, FAM90A1, FAM90A10, FAM90A7, FAM91A1, FAM95B1, FAN1, FANCA, FANCC, FANCD2, FANCG, FANCL, FANK1, FAR1, FARP2, FARSB, FAS, FAS-AS1,
FASN, FASTK, FASTKD1, FASTKD2, FASTKD3, FASTKD4, FASTKD5, FAT2, FAU, FBF1, FBH1, FBN1, FBXL12, FBXL15, FBXL17, FBXL18, FBXL19, FBXL19-AS1, FBXL20, FBXL5, FBXL9P, FBXO11, FBXO17, FBXO22, FBXO24,
FBXO25, FBXO31, FBXO36, FBXO46, FBXO48, FBXO6, FBXO8, FBXW11, FBXW2, FBXW5, FBXW8, FBXW9, FCF1, FCGR2B, FCGR2C, FCHO2, FCHSD2, FCSK, FDPS, FDX1, FDX2, FDXACB1, FDXR, FEM1B, FEN1,
FERRY3, FGD6, FGF11, FGF7P3, FGF7P6, FGF8, FGFBP3, FGFR1, FGFR1OP2, FGFR2, FGFR4, FGGY, FGL1, FIBP, FIRRM, FITM2, FIZ1, FKBP10, FKBP14, FKBP15, FKBP1A, FKBP1A-SDCBP2, FKBP2, FKBP5, FKBPL,
FLAD1, FLCN, FLJ36000, FLJ37035, FLJ43681, FLRT3, FLVCR1, FLVCR1-DT, FLYWCH2, FMC1, FMNL3, FMR1NB, FN3KRP, FNBP4, FNDC8, FNTA, FNTB, FOS, FOSL1, FOSL2, FOXA2, FOXA3, FOXC1, FOXD4L1, FOXD4L3,
FOXD4L4, FOXD4L5, FOXD4L6, FOXJ3, FOXK2, FOXN2, FOXO3B, FOXP2, FRA10AC1, FRG1, FRG1BP, FRMD6-AS1, FRMD8, FRS2, FRS3, FSAF1, FSCN1, FSIP1, FTCDNL1, FTH1, FTH1P3, FTL, FTO, FTSJ1, FTSJ3,
FUBP1, FUBP3, FUNDC1, FUNDC2, FUS, FUT4, FUT8, FYTTD1, FZD1, FZD2, FZD6, FZD9, FZR1, G3BP1, G3BP2, G6PC3, G6PD, GAA, GAB1, GABARAP, GABPA, GABPB1, GABPB1-IT1, GABPB2, GADD45A,
GADD45B, GAGE13, GAGE2A, GAGE2B, GAGE2C, GAGE2D, GAGE2E, GAGE4, GAGE5, GAGE7, GAGE8, GAL3ST4, GALE, GALK2, GALM, GALNS, GALNT13, GALNT14, GALNT4, GAMT, GAN, GANAB, GANC, GAP43, GAPDH,
GAPVD1, GAREM2, GARIN5A, GARIN5B, GARRE1, GARS1, GAS5, GATA2, GATAD1, GATAD2A, GATAD2B, GATC, GATM, GBA1, GBA1LP, GBE1, GBF1, GCA, GCAT, GCC2, GCFC2, GCLC, GCLM, GCN1, GDE1,
GDF15, GDF9, GDI2, GEM, GEMIN4, GEMIN5, GEMIN6, GEMIN7, GEMIN8, GEN1, GET4, GFER, GFM1, GFM2, GFOD3P, GFUS, GGA1, GGA3, GGCX, GGH, GGN, GGNBP2, GGPS1, GGT3P, GGT5,
GGTLC1, GGTLC2, GID4, GID8, GIN1, GINS1, GINS3, GINS4, GJB3, GJD3, GLA, GLB1L, GLCCI1, GLCE, GLE1, GLI1, GLI4, GLIPR1L2, GLOD4, GLRX2, GLRX3, GLRX5, GLTPD2, GLUD1, GLYATL1,
GMEB2, GMFB, GMPPA, GNAI1, GNB1, GNB2, GNG10, GNL3, GNL3L, GNPAT, GNPTG, GNRHR2, GOLGA1, GOLGA3, GOLGA4, GOLGA5, GOLGA6A, GOLGA6B, GOLGA6C, GOLGA6D, GOLGA6L1, GOLGA6L10, GOLGA6L5P, GOLGA6L6, GOLGA6L9,
GOLGA8B, GOLGA8CP, GOLGA8DP, GOLGA8EP, GOLGA8F, GOLGA8G, GOLM2, GOLT1A, GOLT1B, GORAB, GORASP2, GOSR1, GOSR2, GOT2, GP1BB, GPAA1, GPALPP1, GPAM, GPAT3, GPAT4, GPATCH1, GPATCH3, GPATCH4, GPATCH8, GPBP1,
GPBP1L1, GPC2, GPHN, GPHRA, GPKOW, GPN1, GPN2, GPN3, GPR137, GPR19, GPRC5A, GPRC5C, GPS2, GPX1, GPX4, GRAMD1A, GRAMD2A, GRAP, GRAPL, GRB2, GRHL2, GRK4, GRK5, GRK6, GRPEL2,
GRWD1, GSE1, GSK3A, GSK3B, GSPT1, GSPT2, GSS, GSTA4, GSTCD, GSTK1, GSTO2, GSTP1, GSTZ1, GTF2A1, GTF2A2, GTF2B, GTF2E1, GTF2F2, GTF2H1, GTF2H2, GTF2H2B, GTF2H2C, GTF2H2C_2, GTF2H3, GTF2IP1,
GTF2IRD2, GTF2IRD2B, GTF2IRD2P1, GTF3C2, GTF3C3, GTF3C5, GTPBP10, GTPBP2, GTPBP4, GUCD1, GUSB, GUSBP1, GUSBP11, GUSBP15, GUSBP2, GUSBP3, GUSBP9, GXYLT1, GYPA, GYPB, GYPE, GYS1, H1-0, H1-10, H1-10-AS1,
H1-2, H1-3, H1-4, H1-5, H2AB1, H2AB2, H2AB3, H2AC11, H2AC12, H2AC13, H2AC14, H2AC15, H2AC16, H2AC17, H2AC18, H2AC19, H2AC20, H2AC21, H2AC25, H2AC2P, H2AC4, H2AC6, H2AC7, H2AC8, H2AJ,
H2AX, H2AZ2, H2BC10, H2BC11, H2BC12, H2BC13, H2BC14, H2BC15, H2BC17, H2BC18, H2BC20P, H2BC21, H2BC26, H2BC3, H2BC4, H2BC5, H2BC6, H2BC7, H2BC8, H2BC9, H2BP1, H3-3A, H3-3B, H3-5, H3C1,
H3C10, H3C11, H3C12, H3C13, H3C14, H3C15, H3C2, H3C3, H3C4, H3C6, H3C7, H3C8, H3P6, H4C1, H4C11, H4C12, H4C13, H4C14, H4C15, H4C16, H4C2, H4C3, H4C4, H4C5, H4C6,
H4C8, H4C9, HACE1, HACL1, HACL2, HADHA, HADHB, HAGH, HAPSTR1, HAR1A, HAR1B, HARS1, HARS2, HAS2, HASPIN, HAUS6, HAX1, HBG1, HBG2, HBP1, HBQ1, HBS1L, HCFC1, HCFC1R1, HCG11,
HCG25, HDAC10, HDAC4, HDAC6, HDAC7, HDAC8, HDGF, HDGFL2, HDIP1, HDLBP, HEATR1, HEATR5A, HEBP2, HECTD1, HECTD3, HELLS, HELQ, HELZ2, HEMK1, HERC1, HERC2, HERC2P2, HERC2P3, HERC2P4, HERC2P7,
HERC2P9, HERPUD2, HES1, HES4, HES7, HEXA, HEXA-AS1, HEXD, HEXIM1, HEXIM2, HGC6.3, HGS, HIBADH, HIBCH, HIC2, HIF1A, HIF1AN, HIGD2A, HIGD2B, HIKESHI, HILPDA, HINT1, HINT2, HINT3, HIPK1
